Gene set: NIPBL-20720539 (part 1 of 2)
Species: Mus musculus
Database: Enrichr library ESCAPE
Study: PMID:20720539
Set type: gene sets from embryonic stem cell studies: binding targets, perturbation responses, interactions and screen hits
Resource: http://www.maayanlab.net/ESCAPE/

Up-regulated or higher (2523):
1700010D01Rik, 1700018B08Rik, 1700102P08Rik, 1700123K08Rik, 1810014F10RIK, 2300002M23Rik, 2310022A10Rik, 2310061I04Rik, 2410137M14Rik, 2610524H06Rik, 4921506I22RIK, 4930486L24Rik, 4930503E14Rik, 4930519F16Rik, 4932415M13Rik, 5031410I06Rik, 9130023F12RIK, 9130401M01Rik, A430005L14Rik, AA408296, AA408556, Aadac, Aamp, Aard, Aars1,
Aasdh, Aasdhppt, Aass, Aatf, Aatk, Abca1, Abca7, Abcb1a, Abcb1b, Abcc5, Dcc, Abcc8, Abcd3, Abce1, Abcf2, Abcg1, Abhd10, Abhd11, Abhd14a, Abhd3, Abl2, Abt1, Abtb3, Acaca, Acacb,
Acad11, Acad9, Acads, Acan, Acap1, Acap2, Acbd4, Accsl, Acer1, Ccr10, Ackr5, Acot8, Acp5, Acp6, Acp7, Acsbg2, Acsbg3, Acsl1, Acsl4, Actn2, Actn3, Actn4, Actr3b, Actr6, Acy1,
Ada, Adam19, Adam23, Adam8, Adamts9, Adap1, Adarb1, Adcy3, Adgrb1, Adgrb2, Adgrd1, Adgre5, Adgrg2, Adipoq, Adipor1, Adissp, Adk, Adora2b, Adrm1, AF067063, Afg3l2, Ager, Agfg1, Agfg2, Ago3,
Agpat2, Agtrap, Agxt, Ahcy, Ahsa1, Ahsg, AI225782, AI316787, AI467606, AI597468, AI847670, AI987944, Aifm2, Aim2, Aire, AK162044, Ak2, Akap1, Akap10, Akap19, Akr1b7, Alas1, Aldh16a1, Aldh18a1, Aldh1a2,
Aldh1a3, Aldh2, Aldh3b1, Aldh6a1, Alg13, Alkbh2, Alkbh7, Alms1, Alox12b, Alox5ap, Mak, Alpk3, Alpl, Als2, Amhr2, Amn, Anapc10, Anapc15, Angptl4, Angptl6, Ankrd13c, Ankrd17, Ankrd24, Ankrd27, Ankrd35, Ankrd9,
Ano9, Anpep, Anxa8, Aoah, Aoc2, Aoc3, Ap3m2, Apcdd1, Apex1, Apln, Aplp1, Apoa2, Apobec1, Apobec3, Apoc1, Apoc2, Apod, Apoe, Apol10b, Apom, Aqp3, Aqp5, Aqp9, Aqr, Arcn1,
Arf6, Arg2, Arhgap19, Arhgap26, Arhgap30, Arhgap4, Arhgap45, Arhgap8, Arhgap9, Arhgef1, Arhgef3, Arhgef4, Arid5a, Arih1, Arih2, Arl14ep, Arl15, Arl4a, Arl4d, Arl5c, Armc2, Armc6, Arnt, Arrdc2, Asb1,
Asb14, Asb16, Asb6, Asf1b, Asgr2, Ash2l, Asic2, Asns, Asphd1, Aspscr1, Ass1, Asxl2, Atad2, Atad3a, Atcay, Atf1, Atf4, Atg101, Atg13, Atg14, Atg16l2, Atg2a, Atg2b, Atic, Atm,
Atp13a4, Atp1a3, Atp1b1, Atp2a2, Atp4a, Atp5f1b, Atp5mc1, Atp6v0a1, Atp6v0a4, Atp6v1c1, Atp8b3, Atrx, Rad54l, Atxn2l, Atxn3, AU018829, Aurkc, Aven, Avp, Avpi1, AW551984, AY078069, Aym1, B3GNT1, B4galnt4, Babam2,
Bag4, Baiap2l2, Bard1, BAT4, Baz2a, BB114266, Bbln, BC003885, BC003993, BC004728, BC006662, BC006779, BC013491, BC013712, BC014699, BC020535, BC021614, BC022224, BC022623, BC025462, BC028528, BC030477, BC030867, BC031593, BC034507,
BC038613, BC038822, BC048355, BC048403, BC050210, BC051227, BC052484, BC055111, BC057022, BC057079, BC061212, BC061237, BC065085, BC066140, BC068171, BC072620, Bcan, Bcas3, Bcat1, Bcat2, Bcdin3d, Bckdha, Bckdhb, Bcl2l10, Bcl3,
Bcl6b, Bclaf3, Bdh1, Bdnf, Bhlhe40, Blvra, Bmal1, Bmerb1, Bms1, Bnip5, Bnipl, Bola1, Boll, Bop1, Bpifb4, Brca1, Brd8, Brme1, Brpf3, Brwd1, Bscl2, Btrc, Bysl, C030006K11Rik, C1qbp,
C1s1, C2cd4b, C4b, C5ar2, C77370, C79127, C80638, C80913, Ca12, Ca2, Ca6, Ca8, Cabp4, Cabs1, Hpca, Cactin, Cacybp, Cad, Calb1, Calb2, Calca, Calml4, Camk1d, Camk2b, Camkv,
Camta1, Capn3, Capn5, Capns1, Caprin2, Capsl, Card11, Cars1, Castor1, Casz1, Catsperg2, Catsperz, Cavin4, Cbfa2t2, Cbfa2t3, Cbln1, Cbr3, Cbs, Cbx6, Ccdc116, Ccdc141, Ccdc163, Ccdc171, Ccdc25, Ccdc28a,
Ccdc3, Ccdc30, Ccdc43, Ccdc77, Ccdc85a, Ccdc88b, Ccdc9, Ccdc92, Cchcr1, Ccl25, Ccl3, Ccnc, Ccnd1, Ccnd3, Ccne1, Ccne2, Ccnh, Ccp110, Ccpg1, Cct3, Cct6a, Cd1d1, Cd1d2, Cd209d, Cd300lf,
Cd3d, Cd52, Cd6, Cd68, Cd79b, Cd9, Cdadc1, Cdc25a, Cdc45, Cdc5l, Cdc6, Cdh15, Cdhr1, Cdk18, Cdk2, Cdk5rap1, Cdk5rap3, Cdk6, Cdkl2, Cdr2l, Cds1, Cdt1, Cdx1, Cdx2, Cdx4,
Cdyl2, Ceacam10, Ceacam18, Ceacam19, Ceacam2, Cela1, Celf4, Cend1, Cenpm, Cenpo, Cenpu, Cep128, Cep41, Cep55, Cep57l1, Cep85, Cep97, Cfap161, Cfap263, Cfap52, Cfap91, Cfh, Cfl1, Cfl2, Cfp,
Chac1, Chchd10, Chchd2l2, Chchd4, Chchd5, Chd5, Chd9, Chek1, Chek2, Chga, Chi3l1, Chic1, Chka, Chrm3, Chrna7, Chrna9, Chst10, Chst3, Chst8, Chtf18, Ciao3, Ciart, Cidea, Cidec, Cinp,
Cited4, Ckb, Clca1, CLCA4, Clcn1, Clcn2, Clcnkb, Clgn, Clmb, Clmp, Clpp, Clstn3, Cluh, Clvs2, Cmss1, CN716893, Cndp2, Cnga3, Cnnm2, Cnot10, Cnot11, Cnot3, Cnot9, Cntf, Cntrob,
Cobl, Coch, Col13a1, Col17a1, Col5a3, Colgalt2, Cops7a, Coq3, Coq8a, Coq9, Coro1a, Cox10, Cox7a1, Cox8c, Cpa2, Cpeb1, Cphx1, Cplx1, Cpne5, Cpne9, Cps1, Cpsf4l, Cpt1a, Crbn, Crct1,
Creld1, Crhbp, Cripto, Crisp1, Crk, Crlf3, Crtac1, Cry1, Cryge, Crygn, Crym, Csad, Csf1, Csnk2a1, Csnk2a2, Cspg5, Csrnp1, Cstf2, Ctbp2, Ctdp1, Gip, Cth, Ctnnal1, Ctnnbl1, Ctu2,
Cul5, Cwf19l1, Cwf19l2, Cwh43, Cxcl14, Cyb5r1, Cyfip2, Cpn1, Cyp21a1, Cyp2c23, Cyp2s1, Cyp3a13, Cyp4f14, Cyp4f39, Cypt3, Cyria, Cysrt1, D16Ertd472e, D1Pas1, D330037H05RIK, D430041B17RIK, D630039A03Rik, Dact1, Dact2, Dapk2,
Dapp1, Dazl, Dbil5, Dbp, Dbt, Dcaf1, Dctpp1, Dcun1d3, Dcun1d4, Ddah1, Ddc, Ddit3, Ddr2, Ddx18, Ddx19b, Ddx21, Ddx24, Ddx39a, Ddx3x, Dedd2, Def6, Defa22, Defa4, Defa6, Defb42,
DEFCR20, DEFCR23, DEFCR3, Dema1, Dennd2c, Depdc7, Deptor, Derl3, Dgat2, Dgke, Dgkh, Dglucy, Dhodh, Dhrs4, Dhx33, Dhx40, Dhx58, Dhx8, Diras1, Dis3, Dleu7, Dlgap1, Dlgap3, Dap3, Dmac2, Dmc1,
Dmrt1, Dmrtc2, Dmtn, Dna2, Dnaaf1, Dnaja3, Dnajb13, Dnajb9, Dnajc2, Dnajc27, Dnajc5b, Dnajc6, Dnase2a, Dner, Dnm1l, Dnmt3a, Dnmt3l, Dnttip2, Doc2a, Dock6, Dohh, Dop1b, Dph2, Dpp4, Dpp7,
Dppa2, Dppa4, Dppa5a, Dpys, Drc8, Drd4, Drg2, Dst, Dtl, Dtx1, Dtymk, Dus1l, Dus3l, Dus4l, Dusp1, Dusp12, Dusp2, Dusp9, Dvl2, Dyrk3, Dyrk4, E2f1, E2f2, E2f4, E2f8,
Ebf1, Ebi3, Ebna1bp2, Ece2, Echdc2, Ecsit, Ect2, Eed, Eef1d, Eef2k, Eepd1, Efcab6, Efhd1, Egf, Egfl6, Egln3, Ehbp1l1, Eif1a, Eif1ad7, Eif2b4, Eif2s1, Eif2s2, Eif3b, Eif3c, Eif4b,
Eif4ebp1, Eif4enif1, Eif5a, Elac2, Elavl1, Elavl3, Elovl6, Emc8, Emc9, Emx2, En2, Enah, Enc1, Endog, Eng, Engase, Enoph1, Enox1, Enpp2, Enpp4, Ensa, Entpd6, Eomes, Ep300, Epas1, Hlf,
Epb41l1, Epc2, Epha2, Ephx1, Ephx2, Epop, Eprs1, Eps8, Epx, Eras, Ercc4, Ercc6, Ercc6l, Ercc6l2, Erg, Eri1, Ermp1, Ero1b, Esco2, Espl1, Esrrb, Esx1, Etv2, Etv4, Etv5,
Evc, Evpl, Exoc3l, Exosc2, Exosc4, Exosc5, F2, Faap24, Fam110d, Fam111a, Fam117a, Fam131c, Fam13c, Fam161a, Fam228b, Fam25a, Fam53b, Fam78a, Fam81a, Fam98c, Fancd2, Fancm, Fank1, Farsa, Farsb,
Fastkd1, Fastkd2, Fblim1, Fbln1, Fbp1, Fbp2, Fbxl21, Fbxo15, Fbxo22, Fbxo43, Fcgr2b, Fcgrt, Fcho1, Fdxr, Fer, Fetub, Ffar2, Fgd1, Fgd2, Fgf1, Fgf11, Fgf17, Fgf18, Fgf21, Fgf3,
Fgf7, Fgfr3, Fgfr4, Fgr, Fhod3, Fig4, Figla, Fkbp11, Fkbp4, Fkbp5, Fkbp6, Fn3k, Fnbp1, Fndc1, Folr1, Folr2, Foxd3, Foxn2, Foxo1, Foxo6, Foxred1, Fpgs, Frmd6, Fthl17e, Ftsj3,
Fubp3, Fut2, Fut2b, Fut7, Fxr1, Fxr2, Fxyd2, Fxyd4, Fxyd5, Fxyd6, Fzd5, G3bp2, G6pc2, Gabarapl2, Gabbr1, Gabpa, Gabra1, Gabrb3, Gadd45a, Gadd45b, Gadd45gip1, Galnt10, Galnt6, Galnt9, Ganab,
Gap43, Garem1, Gars1, Gart, Gas2, Gata1, Gatad2a, Gatd3a, Gbx1, Gbx2, Gca, Gcat, Gclm, Gcsh, Gdf1, Gdf15, Gdf3, Gemin4, Gemin5, Gemin6, Get1, Get3, Gfm2, Gfod1, Gfpt2,
Gfra4, Gga1, Ggct, Ggt6, Gid8, Gigyf2, Gin1, Gipr, Gja4, Gjb1, Gjb3, Gjb4, Gk, Gk5, Glb1, Gldc, Gle1, Gli1, Glis1, Glra3, Glrb, Glt28d2, Glud1, Glul, Glyctk,
Gm128, Gm9, Gmeb1, Gmppb, Gna14, Gnai1, Gnat2, Gnaz, Gnb1l, Gng13, Gng3, Gnl3, Gnmt, Gnpnat1, Golm2, Gpa33, Gpam, Gpatch4, Gpbp1l1, Gpd1, Gpd1l, Gpd2, Gpn2, Gpr155, Gpt2,
Gpx1, Gpx4, Gpx6, Grhl1, Grid2, Grin2c, Grk6, Grm5, Grpel2, Grtp1, Grwd1, Gsdma, Gsdmd, Gse1, Gsta1, Gsta2, Gsta3, Gtf2a1, Gtf2a1l, Gtf2h1, Gtpbp4, Gtpbp6, Gtsf1l, Guca1a, Gys1,
H1f1, H1f6, H2-Q10, H2ac4, H2ac8, H2ax, H2bc26, H3c1, H4c16, H4c4, H4c6, H4c9, Hal, Hand1, Hapln3, Has1, Haus6, Hax1, Hcfc1, Hck, Hdac4, Hdgf, Heatr1, Heatr3, Hdc,
Helb, Hells, Helq, Herc4, Herpud1, Hexim2, Hhip, Hibadh, Hid1, Hipk4, Hk2, Hltf, Hmces, Hmcn2, Hmgxb4, Hmmr, Hnrnpa3, Hnrnpc, Homer1, Hopx, Hormad1, Hormad2, Hoxa5, Hoxa7, Hoxb13,
Hoxb7, Hoxd13, Hpdl, Hps1, Hsd17b1, Hsd17b14, Hsf2, Hsf5, HSP110, Hsp90aa1, Hspa4, Hspa9, Hspbap1, Hspd1, Htr5b, Htra1, Hus1, Hycc1, Iars1, Ibtk, Icam1, Icam4, Icosl, Id2, Ier2,
Ier5l, Ifitm1, Ifitm2, Ifitm5, Ifitm6, Ifitm7, Ifrd1, Ifrd2, Igf2bp1, Igfbp7, Igsf21, Il17b, Il34, Ilf3, Impa2, Ina, Ing3, Inhbb, Inhbc, Inhbe, Inhca, Ino80, Ino80c, Inpp5b, Inpp5d,
Insc, Insig1, Insm1, Insyn1, Ints10, Ints4, Ints5, Ints6, Intu, Ipmk, Ipo11, Ipo4, Ipo5, Ipo7, Ipo8, Iqcg, Iqgap3, Irag2, Irak3, Irf2bpl, Irf5, Irf8, Isyna1, Itga6, Itga7,
Itga8, Itga9, Itgae, Itgal, Itgb7, Itk, Itpk1, Itpka, Itpr1, Itpr3, Itsn1, Jade2, Jakmip1, Jam2, Jarid2, Jcad, Jph4, Jsrp1, Junb, Kank2, Kank4, Kat2a, Kat6b, Kat7, Kbtbd13,
Kbtbd8, Kcmf1, Kcnab3, Kcnc3, Kcnk5, Kcnk7, Kcnn2, Kcnn4, Kcns3, Kcnt2, Kctd7, Kctd8, Kdelr3, Kdm3a, Kdm3b, Kdm4c, Kdm5b, Khdc3, KIAA0415, Kif11, Kif2a, Kif5a, Kif9, Kifc3, Kirrel2,
Kiss1, Sco1, Kit, Klf10, Klf15, Klf16, Klf2, Klf3, Klf4, Klf5, Klf8, Klf9, Klhdc4, Klhl11, Klhl12, Klk1, Klk1b3, Klk1b5, Kmt2c, Kmt5c, Kndc1, Knop1, Kpna1, Kras, Kri1, Krr1,
Krt10, Krt17, Krt71, Krtap4-13, Krtap5-1, Krtdap, Ksr1, Kyat1, Kyat3, L2hgdh, L3mbtl2, Lactb2, Lag3, Lama1, Lamc1, Lamp3, Lap3, Laptm5, Larp1b, Las1l, Lasp1, Lat, Lck, Lct, Lctl,
Ldhal6b, Ldhc, Ldlrad4, Lgals12, Lgals4, Lgals6, Lgals7, Lgals9, Lhx6, Lias, Lifr, Lig1, Limk1, Lin7b, Lipe, Lipt2, Lmln, Lmnb2, Lmo1, Lmtk2, LOC433719, LOC434459, LOC666704, Lonp1, Lonp2,
Loxl4, Lpin1, Lrch4, Lrpap1, Lrrc15, Lrrc2, Lrrc27, Lrrc34, Lrriq4, Lsg1, Lsm4, Lss, Lta, Ltbp4, Ltv1, Ly6g6d, Ly6g6e, Ly75, Lyar, Lypd3, Lypd6, Lyplal1, Lyrm1, Lyst, Lzts3,
Mab21l4, Maco1, Macrod2, Mael, Magee2, Mak16, Manba, Map10, Map3k20, Map3k6, Map4k1, Map7, Mapda, Mapk6, Mapt, Mars1, Masp2, Mast1, Mbd4, Mcemp1, Mcf2, Mcl1, Mcm10, Mcm3, Mcm8,
Mcm9, Mcph1, Mcrip2, Mdm4, Mdn1, Med13l, Mef2b, Mei4, Meox1, Mep1b, Mesd, Mesp1, Metap2, Metrn, Mettl1, Mettl15, Mettl2, Mettl4, Mettl5, Mfap3l, Mfap5, Mfng, Mga, MGL1, Mgll,
Mia, Mia2, Mib2, Mical1, Mical3, Mid1ip1, Mief1, Mindy1, Mitf, Mkks, Mknk1, Mkrn1, Mkrn2, Mlc1, Mlh3, Mlx, Mlxipl, Mmel1, Mmp17, Mms19, Mms22l, Mnt, Mob3c, Mobp, Mon1b,
Morc1, Morc2a, Morc3, Morn5, Mospd3, Mov10l1, Mpc1, Mphosph10, Mphosph8, Mpv17l, Mras, Mrc1, Mre11a, Mreg, Mri1, Mrm2, Mrpl1, Mrpl15, Mrpl17, Mrpl33, Mrpl35, Mrpl36, Mrpl37, Mrpl38, Mrpl45,
Mrpl47, Mrps12, Mrps14, Mrps16, Mrps18b, Mrps24, Mrps27, Mrps5, Ms4a6d, Msantd5f1, Msh3, Msh4, Msh6, Msln, Mst1, Mst1r, Mt4, Mta2, Mta3, Mag, Mtch2, Mtcl1, Mterf1a, Mtf2, Mtfr1,
Mtfr1l, Mthfd1, Mthfd2, Mtif2, Mtm1, Mtmr11, Mtmr3, Mto1, Mtr, Mtres1, Mtrf1, Mtrr, Mtss1, Mtus1, Mutyh, Mvd, Mvk, Mxd1, Mxd3, Myb, Mybbp1a, Mybl2, Mycn, Mycs, Myh14,
Myh3, Myh4, Myl7, Mylpf, Mynn, Myo1a, Myo1f, Myo1g, Myo5c, Myo7a, Myrip, Mysm1, N4bp3, Naa16, Naa25, Naa50, Naaa, Nacc1, Nacc2, Nags, Naif1, Naip5, Nampt, Nanog, Nanp,
Napsa, Nars1, Nat10, Nat8f2, Ncam1, Ncan, Ncapd3, Ncaph2, Ncf2, Ncf4, Nckap1l, Ncoa3, Ncoa7, Ncor1, Ndor1, Ndrg2, Ndufaf6, Ndufaf7, Ndufb11b, Necab2, Necab3, Necap2, Nefh, Nefl, Neil2,
Nek5, Nelfa, Neurl1a, Neurod1, Nf2, Nfasc, Nfatc2ip, Nrf1, Nfib, Nfic, Nfx1, Ngfr, Nherf4, Nhp2, Niban1, Nipal4, Nipbl, Nit2, Nkain4, Nkrf, Nkx2-4, Nln, Nlrc4, Nlrp14, Nlrp4c,
Nlrp4f, Nmnat2, Nmnat3, Nmt1, Noa1, Noc3l, Noc4l, Noct, Nod1, Nol10, Myc, Nol6, Nol8, Nol9, Nolc1, Nop10, Nop14, Nop2, Nop56, Nop9, Nos3, Notch4, Notum, Noxred1, Npc1l1,
Nphs1, Npl, Npm2, Npr1, Npr3, Nptx2, Nptxr, Nqo1, Nr0b1, Nr1d1, Nr1d2, Nr2c2ap, Nr3c1, Sf1, Nr5a2, Nrn1l, Nrp2, Nrros, Nsd3, Nsf, Nsrp1, Nsun2, Nsun3, Nsun5, Ntaq1,
Nthl1, Ntpcr, Nubp2, Nucleolin, Nudc, Nudcd1, Nudt19, Nufip1, Nufip2, Nup107, Nup155, Nup188, Nup58, Nup85, Nup93, Nup98, Nupr1, Nutf2, Nvl, Nxt2, Oas1a, Oas1d, Oas1e, Oas1f, Oas2,
Oas3, Oasl1, Ocel1, Odad3, Odad4, Odc1, Olig1, Olig2, Ooep, Oplah, Or1e1, Or8d4, Orc1, Orc5, Osbpl10, Osbpl1a, Osbpl3, Ott, OTTMUSG00000010105, Otub2, Ovol1, Oxct1, Oxnad1, Oxr1, Oxsr1,
P2rx5, P2ry2, P2ry6, Pa2g4, Pabpc1, Pabpc2, Pabpc4, Pacsin1, Padi2, Padi3, Padi4, Padi6, Paqr5, Parp1, Parp2, Parvb, Pax1, Pbk, Pcbp2, Pcid2, Pcif1, Pck2, Pcmtd1, Pcnt, Pcnx2,
Pcolce, Pcolce2, Pcsk1n, Pcx, Pcyt1b, Pdcd11, Pdcl2, Pde2a, Pde4a, Pde4d, Pde8a, Pde9a, Pdgfc, Pdha2, Pdp1, Pdpk1, Pdss1, Pdxk, Pdyn, Pdzd4, Peak1, Pecam1, Pecr, Peg3, Pelp1,
Pemt, Penk, Per1, Pfdn6, Pfkp, Pfn4, Pgbd5, Pgcka1, Ggt1, Pgm2l1, Phactr3, Phaf1, Phb1, Phc1, Phf11, Phf11d, Phf19, Phf20, Phgdh, Phkg1, Phlda1, Phox2a, Pias2, Pias3, Pias4,
Pierce1, Pif1, Piga, Pigl, Pim1, Pim2, Pim3, Pip4p1, Pip5kl1, Pipox, Pirt, Pitpnc1, Pitpnm2, Piwil2, Piwil4, Pkd1l2, Pkhd1, Pknox1, Pkp3, Pla2g10, Pla2g1b, Pla2g2c, Pla2g2e, Pla2g4e, Pla2g4f,
Pla2g5, Pla2g6, Platr26, Plcb3, Plcb4, Plcg2, Pld6, Plekha4, Plekha7, Plekhb1, Plekhf2, Plekhg4, Plekhg5, Plk3, Pllp, Plvap, Plxdc1, Pmaip1, Pmepa1, Pml, Pmm1, Pnkp, Pnlip, Pno1, Pnp,
Pnpla3, Pnpla7, Pnpo, Pola1, Pola2, Pold1, Pold2, Pole, Pole4, Polr1a, Polr1b, Polr1e, Polr1f, Polr1g, Polr1h, Polr1has, Rbp7, Polr2i, Polrmt, Pop1, Porcn, Pou2f2, Pou3f1, Pou3f3, Pou5f1,
Ppa1, Ppan, Ppdpf, Ppef2, Ppid, Ppie, Ppif, Ppip5k1, Ppm1b, Ppm1j, Ppm1k, Ppm1m, Ppp1r10, Ppp1r14d, Ppp1r15a, Ppp1r15b, Ppp1r2, Ppp2r1b, Ppp2r2d, Pprc1, Pramel39-ps, Pramel48, Pramel52-ps, Prdm16, Prdm4,
Prdx6, Prdx6b, Prkar2a, Prl2c3, Prl2c5, Prl3d1, Prl3d2, Prl7a1, Prl7d1, Prmt2ip, Prmt3, Prmt5, Prmt7, Prmt8, Prodh, Prom2, Proser2, Prpf31, Prpf4, Prps1, Prps2, Prpsap2, Prr15l, Prr18, Prrc2c,
Prrt3, Prss35, Prss41, Prss42, Prss44, Prss50, Prx, Psat1, Psmb3, Psmd2, Psmd7, Psph, Pstpip2, Ptcd3, Ptch1, Ptch2, Pten, Ptgds, Ptger4, Ptges, Ptges2, Ptgs1, Ptpn22, Ptpn7, Lars1,
Ptprv, Pum3, Pus1, Pus7, Pwp2, Pwwp3a, Pzp2, Qki, Qprt, Qtrt1, Qtrt2, Rab27a, Rab3a, Rab3il1, Rab40c, Rabggtb, Racgap1, Rad50, Rad51c, Rad54b, Rad9b, Rai14, Ramp3, Ranbp1, Ranbp17,
Rangap1, Rangrf, Rapgef1, Rapgef3, Rapgef5, Rapgef6, Rapgefl1, Rapsn, Rarg, Rars1, Rars2, Rasa4, Rasal1, Rasal3, Rasgef1c, Rasgrp2, Rasgrp4, Rasip1, Rbbp4, Rbm28, Rbm44, Rbmxl2, Rbpj, Rbpms2, Rcc1,
Rcc2, Rccd1, Rcl1, Rcor1, Rdm1, Recql4, Recql5, Reep3, Reep6, Reg2, Ren1, Resf1, Rest, Rexo1, Rfc1, Rfc5, Rfx2, Rgcc, Rgs14, Rhbg, Rhcg, Rhd, Rhebl1, Rhoa, Rhobtb2,
Rims3, Rinl, Riok2, Rita1, Rlig1, Rmnd5b, Rnaseh1, Rnaseh2a, RNASET2, Rnd1, Rnf125, Rnf135, Rnf138, Rnf17, Rnft1, Rnmt, Rpa1, Rpap1, Rpe, Rpf2, Rpl11, Rpl13, Rpl22l1, Rpl27a, Rpl39l,
Rpl7l1, Rpn1, Rpp14, Rpp25, Rpp38, Rpp40, Rps6ka4, Rps6ka5, Rpsa, Rptor, Rpusd1, Rrbp1, Rrn3, Rrp15, Rrp1b, Rrp9, Rsph1, Rspo1, Rtel1, Rundc3a, Rundc3b, Runx1t1, Ruvbl1, Rwdd2a, Rxrg,
Ryr1, S100a13, S100a6, Cabp1, Saa1, Saa2, Saa3, Sacs, Sall4, Samm50, Sapcd1, Sarnp, Sars1, Sbno1, Sbno2, Scaper, Scara5, Scart1, Scfd2, Scgb3a1, Scrn3, Scyl3, Sdcbp2, Sdf2l1, Tdh,
Sec14l1, Sec14l2, Sec14l4, Selenbp1, Selenbp2, Sema4a, Sema4b, Sema4d, Sema7a, Senp3, Sephs1, Sepsecs, Septin1, Septin3, Serbp1, Serinc3, Serpina3c, Serpina3k, Serpina3m, Serpinb1a, Serpinb1b, Serpinb1c, Spic, Set, Setdb1,
Setx, Sf3b1, Sfn, Sfrp4, SFRS10, Sfxn2, Sgca, Sgk1, Sgk2, Sgpl1, Spp1, Sgsm3, Sh2d5, Sh3gl3, Shcbp1l, She, Shisa3, Shld2, Shmt1, Shmt2, Shq1, SI, Siah2, Sidt1, Sigirr,
Siglecf, Sik1, Sin3a, Sin3b, SIP1, Sipa1, Sirt1, Sirt3, Sirt5, Sirt6, Skp2, Slc11a1, Slc15a1, Slc16a10, Slc1a1, Slc1a3, Slc1a4, Slc1a5, Slc20a1, Slc22a7, Slc23a1, Slc23a2, Slc24a1, Slc25a1, Slc25a12,
Slc25a15, Slc25a19, Slc25a20, Slc25a25, Slc25a26, Slc25a31, Slc25a36, Slc25a39, Slc25a40, Slc25a41, Slc25a46, Slc25a5, Slc26a6, Slc26a9, Slc29a1, Slc2a6, Slc34a3, Slc35a3, Slc35f2, Slc36a1, Slc38a5, Slc39a14, Slc3a2, Slc41a1, Slc45a4,
Slc47a1, Slc4a1, Slc5a1, Slc5a11, Slc5a2, Slc5a4b, Slc5a5, Slc6a1, Slc6a7, Slc6a9, Slc7a3, Slc7a5, Slc7a8, Slc7a9, Slfn10, Slirp, Slpi, Smad7, Smarca5, Smarcad1, Smarcd2, Smc1b, Smc2, Smc3, Smcr8,
Smg7, Smox, Smpd2, Smpd4, Smpdl3b, Smtnl1, Smyd3, Smyd4, Smyd5, Snai3, Sned1, Snrpa, Snrpn, Snta1, Sntb2, Snx11, Socs2, Socs3, Sod1, Sod2, Sorcs2, Sord, Sos1, Sox15, Sox18,
Sox2, Sp140l1, Spaca7b, Spag6, Spata31d1a, Spats1, Spdef, Spdye4a, Spdye4b, Speer4d, Speer4f1, Spef1l, Spink2, Spmap1, Spn, Spns1, Spns3, Spout1, Spred2, Spry4, Spryd4, Spta1, Sptb, Spz1, Srebf2,
Srfbp1, Srm, Srms, Srpk1, Srpk2, Srpra, Srprb, Srrt, Srsf10, Ssbp4, Ssr2, Ssu2, St13, St3gal3, St6galnac6, St8sia1, St8sia5, Stab1, Stac2, Stac3, Stag3, Stat4, Stat6, Steap1, Stip1,
Stk31, Stk40, Stmn2, Stoml1, Ston2, Stra8, Strip2, Stx3, Styxl2, Sub1, Sugp2, Sugt1, Sult2b1, Sult4a1, Supv3l1, Surf2, Suz12, Syce2, Sycp1, Sycp3, Syngr1, Syngr4, Synm, Syt4, Syt9,
Tacr3, Tada2a, Tada3, Taf1, Taf13, Taf1b, Taf3, Taf5, Taf5l, Taf6, Taf6l, Taf7l, Tagln3, Tamalin, Tarm1, Tars1, Tasor, Tbc1d10a, Tbc1d10b, Tbc1d12, Tbc1d13, Tbc1d15, Tbc1d21, Tbc1d23, Tbc1d31,
Tbc1d9, Tbl2, Tbl3, Tbrg4, Tbx3, Tbx4, Tcaim, Tcam1, TCF1, Tcf15, Tcf19, Tcf7, Tcl1, Tcof1, Tcp1, Tcp11l2, Tcp11, Tcstv1a, Tcstv3, TCTE3, Tctn3, Tdpoz1, Tdrd12, Tef, Tekt1,
Tekt4, Terf1, Tesc, Tesk2, Tesmin, Tet2, Tex101, Tex11, Tex14, Tex19.1, Tex2, Tex21, Tfap2c, Tfb2m, Tfcp2l1, Tfdp2, Tfe3, Tfeb, Tfr2, Tfrc, Tgif1, Tgm1, Tgm2, Th, Thap1,
Them4, Them6, Thoc5, Thop1, Thrsp, Thumpd3, Thy1, Tiam2, Ticrr, Tie1, Tigar, Timm10, Timm23, Timm8a1, Tiparp, Tipin, Tle1, Tle2, Tle4, Tle5, Tle6, Tm7sf3, Tma16, Tmc6, Tmco4,
Tmem120a, Tmem143, Tmem160, Tmem209, Tmem231, Tmem40, Tmem45a, Tmem63c, Tmem64, Tmem81, Tmod3, Tmprss11f, Tmprss12, Tmprss13, Tmprss5, Tmprss6, Tmsb15a, Tmtc1, Tnfaip8l2, Tnfrsf13c, Tnfrsf25, Tnfsf11, Tnfsf12, Tnfsf13, Tnni3,
Tnpo3, Tnrc6c, Tns3, Tom1, Tomm40, Tomm70a, Tonsl, Tor1aip2, Tpo, Tprn, Traf1, Trappc13, TRFP, Trib3, Trim2, Trim23, Trim24, Trim28, Trim29, Trim47, Trim52, Trim6, Trim61, Trim63, Triml1,
Trip10, Trip12, Trit1, Trmo, Trmt1, Trmt10c, Trmt6, Trnt1, Trp53, Trp73, Trpc2, Trpm1, Trpv3, Trpv4, Trrap, Tsks, Tspan17, Tspan32, Tspan8, Tsr1, Tst, Tsx, Ttc21a, Ttc27, Ttc39b,
Ttc9b, Ttf1, Ttll1, Ttll13, Ttll3, Ttll6, Ttpa, Tuba4a, Tubb6, Tubg2, Tulp2, Twf1, Twf2, Twnk, Txlng, U2af1, U2surp, Uba1y, Ubald2, Ubap1, Ubash3a, Ubd, Ube2a, Ube2t, Ube2v2,
Ube4a, Ubl3, Ubqln1, Ubqln4, Ubr7, Ubtf, Ubxn10, Ubxn11, Ubxn2a, Ucp1, Ucp2, Uhrf1, Ulk1, Umps, Unc13a, Unc5a, Ung, Upb1, Upf3b, Upk3b, Uqcrq, Urah, Ush1c, Ushbp1, Uso1,
Usp17la, Usp28, Usp37, Usp45, Usp48, Usp5, Usp53, Usp9x, Utf1, Utp14a, Utp15, Utp18, Utp23, Utp4, Utp6, Vamp3, Vangl1, Vars2, Vav1, Vegfa, Virma, Vkorc1l1, Vldlr, Vmn1r53, Vmn1r90,
Vpreb1a, Vpreb3, Vps11, Vps33a, Vps33b, Vps4b, Blm, Vps51, Vwa1, Vwf, Wac, Wars1, Washc4, Wdfy2, Wdr11, Wdr12, Wdr18, Wdr20, Wdr3, Wdr36, Wdr45, Wdr46, Wdr5, Wdr59, Wdr74,
Wdr77, Wdr82, Wdr95, Wdtc1, Whamm, Whr1, Wnt3a, Wnt7a, Wnt7b, Wnt8a, Wwox, Wwtr1, Xlr3c, Xlr4b, Xlr5c, XLR5D, XMR, Xpnpep1, Xpo4, Xpot, Xpr1, Xrcc5, Xrcc6, Xylb, Yars1,
Ybx1, Ydjc, Yes1, Yju2b, Yme1l1, Ypel5, Yrdc, Zap70, Zbtb24, Zbtb32, Zbtb40, Zbtb43, Zbtb44, Zbtb8a, Zc3h12a, Zc3h6, Zc3h8, Zcchc10, Zcchc17, Zcwpw1, Zdhhc3, Zfhx2, Zfp106, Zfp143, Zfp148
